Transcription factor: Nfe2l1 (nuclear factor, erythroid derived 2,-like 1)
Species: Mus musculus
Database: TFLink, small-scale evidence

Targets (22):
- Atp1a1 (ATPase, Na+/K+ transporting, alpha 1 polypeptide): inferred by curator [TRRUST]; PMID 23048038, 29087512
- Atp1b1 (ATPase, Na+/K+ transporting, beta 1 polypeptide): inferred by curator [TRRUST]; PMID 23048038, 29087512
- Cd47 (CD47 antigen (Rh-related antigen, integrin-associated signal transducer)): inferred by curator [TRRUST]; PMID 14747477, 29087512
- Cox17 (cytochrome c oxidase assembly protein 17, copper chaperone): inferred by curator [TRRUST]; PMID 11997103, 29087512
- Cox4i1 (cytochrome c oxidase subunit 4I1): inferred by curator [TRRUST]; PMID 29087512, 19144849
- Fcgr3 (Fc receptor, IgG, low affinity III): inferred by curator [TRRUST]; PMID 9580677, 29087512
- Fmr1 (fragile X messenger ribonucleoprotein 1): inferred by curator [TRRUST]; PMID 11058604, 18782566, 29087512
- Gria2 (glutamate receptor, ionotropic, AMPA2 (alpha 2)): inferred by curator [TRRUST]; PMID 29087512, 19166514
- Grin1 (glutamate receptor, ionotropic, NMDA1 (zeta 1)): inferred by curator [TRRUST]; PMID 29087512, 19144849
- Grin2b (glutamate receptor, ionotropic, NMDA2B (epsilon 2)): inferred by curator [TRRUST]; PMID 29087512, 19144849
- Hmox1 (heme oxygenase 1): inferred by curator [TRRUST]; PMID 29087512, 18210237
- Ide (insulin degrading enzyme): inferred by curator [TRRUST]; PMID 22870279, 29087512
- Il1rn (interleukin 1 receptor antagonist): inferred by curator [TRRUST]; PMID 21454555, 29087512
- Kif17 (kinesin family member 17): inferred by curator [TRRUST]; PMID 21172391, 29087512
- Mt1 (metallothionein 1): inferred by curator [TRRUST]; PMID 29087512, 24462598
- Nectin2 (nectin cell adhesion molecule 2): inferred by curator [TRRUST]; PMID 10777530, 29087512
- Nos1 (nitric oxide synthase 1, neuronal): inferred by curator [TRRUST]; PMID 19615412, 29087512
- Nr3c1 (nuclear receptor subfamily 3, group C, member 1): inferred by curator [TRRUST]; PMID 22491064, 29087512
- Sdha (succinate dehydrogenase complex, subunit A, flavoprotein (Fp)): inferred by curator [TRRUST]; PMID 9492280, 29087512
- Sirt6 (sirtuin 6): inferred by curator [TRRUST]; PMID 29087512, 20816089
- Sp7 (Sp7 transcription factor 7): inferred by curator [TRRUST]; PMID 17510056, 29087512
- Tfam (transcription factor A, mitochondrial): inferred by curator [TRRUST]; PMID 25615794, 29087512
